Organism: Homo sapiens
Source: Harmonizome dataset GO Cellular Component Annotations 2025
Set type: cellular component
Association: gene-cellular component associations from curated gene annotations
Measurement: association by literature curation

Genes (7):
SNRPB, SNRPG, LSM11, SNRPD3, SNRPF, LSM10, SNRPE

Set: U7 snRNP
A ribonucleoprotein complex that contains the U7 snRNA and is required for the 3'-end processing of replication-dependent histone pre-mRNAs. (Gene Ontology, GO_0005683)
Link: http://amigo.geneontology.org/amigo/term/GO:0005683
